Gene list: CD4 T CL0000624
Species: Homo sapiens
Database: Enrichr library Azimuth Cell Types 2021
Set type: marker genes of a cell type
Resource: https://azimuth.hubmapconsortium.org/

Genes (10):
BCL11B, CAMK4, CD2, CD6, IL7R, ITK, LEF1, MAL, MALAT1, TRAT1
